Eosinophilia
Mus musculus, Rat Genome Database disease ontology annotations

Abnormal increase of EOSINOPHILS in the blood, tissues or organs.

Identifier: DOID:9001371
Synonyms: Eosinophilias; Tropical Eosinophilia; Tropical Eosinophilias
Parent terms: is a leukocyte disease
Child terms with annotated genes: Omenn syndrome (3); myeloproliferative disorder with eosinophilia (1); immunodeficiency 71 (1); eosinophilic esophagitis (14); eosinophilic gastroenteritis (6); Eosinophilic Pustular Folliculitis (1); Autoinflammation, Immune Dysregulation, and Eosinophilia (2); hypereosinophilic syndrome (30)
Evidence codes: IDA direct assay; IMP mutant phenotype; ISO sequence orthology

Genes annotated directly (21):
- Ccl11 (C-C motif chemokine ligand 11): ISO PMID:19296494
- Gata3 (GATA binding protein 3): ISO from CTD PMID:27315767
- Fip1l1 (factor interacting with PAPOLA and CPSF1): ISO PMID:23114151
- Abcb1a (ATP-binding cassette, sub-family B member 1A): ISO PMID:24717943
- Rag2 (recombination activating gene 2): ISO from CTD PMID:27315767
- Cebpb (CCAAT/enhancer binding protein beta): IMP PMID:24078688
- Bdkrb2 (bradykinin receptor, beta 2): IDA PMID:10385260
- Ccl24 (C-C motif chemokine ligand 24): ISO PMID:19296494
- Ccl26 (C-C motif chemokine ligand 26): ISO PMID:15947325; ISO PMID:19296494
- Il5 (interleukin 5): IMP PMID:1988543; ISO from CTD PMID:11006010; ISO PMID:14581138 | severity, ISO PMID:18395252 | treatment, IMP PMID:1699772
- Myd88 (myeloid differentiation primary response gene 88): ISO from CTD PMID:26882889
- Tlr4 (toll-like receptor 4): ISO from CTD PMID:26882889
- Sharpin (SHANK-associated RH domain interacting protein): ISO from CTD PMID:19650867
- Plaa (phospholipase A2, activating protein): ISO from ClinVar PMID:16199547
- Kng2 (kininogen 2): ISO PMID:1937926
- Ccl17 (C-C motif chemokine ligand 17): severity, ISO PMID:18395252
- Il5ra (interleukin 5 receptor, alpha): ISO PMID:21762978
- Cyba (cytochrome b-245, alpha polypeptide): ISO PMID:19406829
- Pdgfra (platelet derived growth factor receptor, alpha polypeptide): ISO PMID:15284118; ISO PMID:23114151
- Ccr3 (C-C motif chemokine receptor 3): ISO PMID:17983872
- Tlr2 (toll-like receptor 2): ISO from CTD PMID:26882889

Further genes annotated to more specific terms (43):
- Abcg5 (ATP binding cassette subfamily G member 5)
- Adam8 (a disintegrin and metallopeptidase domain 8)
- Afg3l2 (AFG3-like AAA ATPase 2)
- Ang (angiogenin, ribonuclease, RNase A family, 5)
- Ankrd11 (ankyrin repeat domain 11)
- Ankrd27 (ankyrin repeat domain 27)
- Arpc1b (actin related protein 2/3 complex, subunit 1B)
- C3 (complement component 3)
- Ccl1 (C-C motif chemokine ligand 1)
- Ccl2 (C-C motif chemokine ligand 2)
- Cd40lg (CD40 ligand)
- Cd44 (CD44 antigen)
- Col9a3 (collagen, type IX, alpha 3)
- Cxcl10 (C-X-C motif chemokine ligand 10)
- Cxcl9 (C-X-C motif chemokine ligand 9)
- Cyp2c38 (cytochrome P450, family 2, subfamily c, polypeptide 38)
- Cyp2c66 (cytochrome P450, family 2, subfamily c, polypeptide 66)
- Dclre1c (DNA cross-link repair 1C)
- Epas1 (endothelial PAS domain protein 1)
- F5 (coagulation factor V)
- Fgfr2 (fibroblast growth factor receptor 2)
- H2-Aa (histocompatibility 2, class II antigen A, alpha)
- H2-Eb1 (histocompatibility 2, class II antigen E beta)
- Ighe (Immunoglobulin heavy constant epsilon)
- Il10 (interleukin 10)
- Il13 (interleukin 13)
- Il1rn (interleukin 1 receptor antagonist)
- Itgb2 (integrin beta 2)
- Jak1 (Janus kinase 1)
- Nos2 (nitric oxide synthase 2, inducible)
- Nos3 (nitric oxide synthase 3, endothelial cell)
- Osmr (oncostatin M receptor)
- Pdgfrb (platelet derived growth factor receptor, beta polypeptide)
- Pecam1 (platelet/endothelial cell adhesion molecule 1)
- Ptgdr2 (prostaglandin D2 receptor 2)
- Rag1 (recombination activating 1)
- Scgb1a1 (secretoglobin, family 1A, member 1)
- Sin3a (SIN3 transcription regulator family member A)
- Tbxa2r (thromboxane A2 receptor)
- Tgfb1 (transforming growth factor, beta 1)
- Tnfsf8 (tumor necrosis factor (ligand) superfamily, member 8)
- Tslp (thymic stromal lymphopoietin)
- Zmynd11 (zinc finger, MYND domain containing 11)
